# Decreased serum zinc

Organism: Homo sapiens
Source: Human Phenotype Ontology gene annotations

A reduced concentration of zinc in the blood.

Genes with this phenotype in their diseases (6):
- COL7A1 (collagen type VII alpha 1 chain): Autosomal recessive generalized dystrophic epidermolysis bullosa, severe form (ORPHA:79408, occasional); Autosomal recessive generalized dystrophic epidermolysis bullosa, intermediate form (ORPHA:89842, frequent)
- IARS1 (isoleucyl-tRNA synthetase 1): Growth delay-intellectual disability-hepatopathy syndrome (ORPHA:541423, very frequent); growth retardation, intellectual developmental disorder, hypotonia, and hepatopathy (OMIM:617093, 3/3)
- MBTPS1 (membrane bound transcription factor peptidase, site 1): cataract, alopecia, oral mucosal disorder, and psoriasis-like syndrome (OMIM:621252, 1/2)
- MMP1 (matrix metallopeptidase 1): Autosomal recessive generalized dystrophic epidermolysis bullosa, severe form (ORPHA:79408, occasional)
- SLC30A2 (solute carrier family 30 member 2): zinc deficiency, transient neonatal (OMIM:608118, 2/2)
- SLC39A4 (solute carrier family 39 member 4): acrodermatitis enteropathica (OMIM:201100, 19/24)

Identifier: HP:0031831
Parent terms: is a Abnormal circulating zinc concentration
